Organism: Macaca mulatta
Source: Gene Ontology annotations
Aspect: biological process
Evidence codes: IBA biological aspect of ancestor; IEA electronic annotation

Genes annotated directly (3):
- MPV17L2 (MPV17 mitochondrial inner membrane protein like 2): involved in, IEA
- MTERF4 (mitochondrial transcription termination factor 4): involved in, IEA; IBA
- NOA1 (nitric oxide associated 1): involved in, IEA

Genes annotated directly: involved in, IBA (4):
LOC701554, NGRN, MTERF3, RCC1L

Further genes annotated to more specific terms (17):
- MALSU1
- METTL15 (methyltransferase like 15)
- RBFA (ribosome binding factor A)
- FASTKD2 (FAST kinase domains 2)
- DHX30 (DExH-box helicase 30)
- GTPBP8 (GTP binding protein 8)
- METTL17 (methyltransferase like 17)
- TFB1M (transcription factor B1, mitochondrial)
- GTPBP10 (GTP binding protein 10)
- MCAT (malonyl-CoA-acyl carrier protein transacylase)
- MRM3 (mitochondrial rRNA methyltransferase 3)
- NSUN2 (NOP2/Sun RNA methyltransferase 2)
- DDX28 (DEAD-box helicase 28)
- MTG2
- TUFM (Tu translation elongation factor, mitochondrial)
- MRM2 (mitochondrial rRNA methyltransferase 2)
- ERAL1 (Era like 12S mitochondrial rRNA chaperone 1)

GO term: mitochondrial ribosome assembly
The aggregation, arrangement and bonding together of the mitochondrial ribosome and of its subunits.
Identifier: GO:0061668
Parent terms: is a ribosome assembly
Child terms with annotated genes: mitochondrial small ribosomal subunit assembly (7); mitochondrial large ribosomal subunit assembly (13)
